nucleoside diphosphate phosphatase activity
Homo sapiens, Gene Ontology annotations

Catalysis of the reaction: a nucleoside diphosphate + H2O = a nucleoside monophosphate + phosphate.

Identifier: GO:0017110
Synonyms: nucleoside diphosphatase activity; nucleoside-diphosphatase activity
Parent terms: is a pyrophosphatase activity
Child terms with annotated genes: GDP phosphatase activity (11); CDP phosphatase activity (6); ADP phosphatase activity (10); 8-oxo-dGDP phosphatase activity (3); 8-oxo-GDP phosphatase activity (1); 8-hydroxy-dADP phosphatase activity (1); UDP phosphatase activity (9); dIDP phosphatase activity (1); IDP phosphatase activity (7)
Aspect: molecular function
Evidence codes: EXP inferred from experiment; IDA direct assay; IEA electronic annotation

Genes annotated directly (10):
- CANT1 (calcium activated nucleotidase 1): enables, EXP PMID:12234496; EXP PMID:15248776; EXP PMID:16835225; IEA
- ENTPD1 (ectonucleoside triphosphate diphosphohydrolase 1): enables, IDA PMID:10636909; IDA PMID:8529670; IDA PMID:8626624; IDA PMID:8955160; 2 more
- ENTPD2 (ectonucleoside triphosphate diphosphohydrolase 2): enables, EXP PMID:10510450; EXP PMID:12888562; EXP PMID:16101300; EXP PMID:18404504; 1 more
- ENTPD3 (ectonucleoside triphosphate diphosphohydrolase 3): enables, IDA PMID:10231536; IDA PMID:11300774; EXP PMID:15966724; EXP PMID:9675246; 1 more
- ENTPD4 (ectonucleoside triphosphate diphosphohydrolase 4): enables, IDA PMID:10858452; EXP PMID:9556635; IEA
- ENTPD5 (ectonucleoside triphosphate diphosphohydrolase 5): enables, EXP PMID:10400613; EXP PMID:15698960; IEA
- ENTPD6 (ectonucleoside triphosphate diphosphohydrolase 6): enables, EXP PMID:10948193; EXP PMID:11041856; IDA PMID:14529283; IEA
- ENTPD8 (ectonucleoside triphosphate diphosphohydrolase 8): enables, EXP PMID:17095758; IEA
- NUDT18 (nudix hydrolase 18): enables, IEA
- NUDT5 (nudix hydrolase 5): enables, IEA

Further genes annotated to more specific terms (9):
ADPRM, ALPL, ENTPD7, GBP1, GBP7, NUDT15, NUDT16, PGP, SLC25A42
